Meloxicam
Homo sapiens, Harmonizome dataset HMDB Metabolites of Enzymes

Link: http://www.hmdb.ca/metabolites/HMDB14952
Set type: metabolite
Association: protein-metabolite associations by manual literature curation
Measurement: association by literature curation

Genes (7):
PGD PTGS2 ABCC4 CYP3A4 PTGS1 CYP2C8 CYP2C9
